regulation of Notch signaling pathway (GO:0008593)
Rattus norvegicus, miEAA, GO Annotations indirect mature

microRNAs (3):
- rno-miR-34a-3p
- rno-miR-17-5p
- rno-miR-34a-5p
